Phenotype: decreased facial bone number
Species: Mus musculus
Database: Mouse Genome Informatics, Mammalian Phenotype annotations of single-gene genotypes
Description: a reduction in the number of facial bones
Identifier: MP:0030385
Synonyms: absent facial bone; reduced facial bone number
Parent terms: is a abnormal viscerocranium morphology
Child terms with annotated genes: absent mandible (21); absent premaxilla (2); absent vomer bone (2); absent ethmoid bone (3); absent hyoid bone (2); absent frontal bone (7); absent presphenoid bone (13); absent alisphenoid bone (4); absent zygomatic bone (4); absent nasal bone (5); absent palatine bone (5); absent maxilla (9); absent turbinates (3); absent zygomatic arch (2); absent basisphenoid bone (4); absent ethmoturbinates (1)

Genes whose perturbation gives this phenotype (2):
- Ift140 (intraflagellar transport 140): Ift140<cauli>/Ift140<cauli> PMID:24009529
- Ndst1 (N-deacetylase/N-sulfotransferase (heparan glucosaminyl) 1): Ndst1<tm1.1Grob>/Ndst1<tm1.1Grob> PMID:16020517

Further genes annotated to more specific terms (68):
- Alkbh1 (alkB homolog 1, histone H2A dioxygenase)
- Alx1 (ALX homeobox 1)
- Apaf1 (apoptotic peptidase activating factor 1)
- Apc (APC, WNT signaling pathway regulator)
- Arl6 (ADP-ribosylation factor-like 6)
- b2b2110.2Clo
- b2b2110Clo
- b2b2738Clo
- b2b2815Clo
- Bnc2 (basonuclin zinc finger protein 2)
- Ccd (cleidocranial dysplasia)
- Ccn2 (cellular communication network factor 2)
- Chrd (chordin)
- Crkl (Crk like proto-oncogene, adaptor protein)
- Ctnnb1 (catenin beta 1)
- Ctnnbip1 (catenin beta interacting protein 1)
- Disp1 (dispatched RND transporter family member 1)
- Dkk1 (dickkopf WNT signaling pathway inhibitor 1)
- Dph1 (diphthamide biosynthesis 1)
- Dyrk2 (dual-specificity tyrosine phosphorylation regulated kinase 2)
- Edn1 (endothelin 1)
- Eya1 (EYA transcriptional coactivator and phosphatase 1)
- Fgfr2 (fibroblast growth factor receptor 2)
- Flvcr1 (feline leukemia virus subgroup C cellular receptor 1)
- Foxc1 (forkhead box C1)
- Foxc2 (forkhead box C2)
- Foxh1 (forkhead box H1)
- Foxi3 (forkhead box I3)
- Gjb2 (gap junction protein, beta 2)
- Gldc (glycine decarboxylase)
- Gli2 (GLI-Kruppel family member GLI2)
- Gpc3 (glypican 3)
- Gsc (goosecoid homeobox)
- Gtf2ird1 (general transcription factor II I repeat domain-containing 1)
- Hat1 (histone aminotransferase 1)
- Hspg2 (perlecan (heparan sulfate proteoglycan 2))
- Hyal2 (hyaluronoglucosaminidase 2)
- Irf6 (interferon regulatory factor 6)
- Lmo4 (LIM domain only 4)
- Lpar4 (lysophosphatidic acid receptor 4)
- Mks1 (MKS transition zone complex subunit 1)
- Mn1 (Mn1 proto-oncogene, transcriptional regulator)
- Mnt (max binding protein)
- Msx1 (msh homeobox 1)
- Nkx3-2 (NK3 homeobox 2)
- Nosip (nitric oxide synthase interacting protein)
- Nubp2 (nucleotide binding protein 2)
- Otx2 (orthodenticle homeobox 2)
- Pdgfra (platelet derived growth factor receptor, alpha polypeptide)
- Pgap1 (post-GPI attachment to proteins 1)
- Pou3f3 (POU domain, class 3, transcription factor 3)
- Prrx1 (paired related homeobox 1)
- Psph (phosphoserine phosphatase)
- Ptch1 (patched 1)
- Runx2 (runt related transcription factor 2)
- Six1 (sine oculis-related homeobox 1)
- Ski (ski proto-oncogene)
- Smad2 (SMAD family member 2)
- Sp8 (trans-acting transcription factor 8)
- Tbx1 (T-box 1)
- Tcof1 (treacle ribosome biogenesis factor 1)
- Tfap2a (transcription factor AP-2, alpha)
- Tgfb2 (transforming growth factor, beta 2)
- Tmem107 (transmembrane protein 107)
- Trps1 (transcriptional repressor GATA binding 1)
- Vax1 (ventral anterior homeobox 1)
- Wdr19 (WD repeat domain 19)
- Zic5 (zinc finger protein of the cerebellum 5)
